# mesodermal-endodermal cell signaling

Organism: Danio rerio
Source: Gene Ontology annotations
Aspect: biological process
Evidence codes: IMP mutant phenotype

Any process that mediates the transfer of information from mesodermal cells to endodermal cells.

Genes annotated directly (1):
- cyp26a1 (cytochrome P450 family 26 subfamily A member 1): acts upstream of or within, IMP PMID:19416885

Identifier: GO:0003131
Synonyms: mesodermal-endodermal cell signalling
Parent terms: is a cell-cell signaling
